Organism: Rattus norvegicus
Source: Gene Ontology annotations
Aspect: molecular function
Evidence codes: IBA biological aspect of ancestor

Genes annotated directly (1):
- Ptgir: enables, IBA

GO term: prostacyclin receptor activity
Combining with prostacyclin (PGI(2)) to initiate a change in cell activity.
Identifier: GO:0016501
Synonyms: PGI(2) receptor activity; prostaglandin I receptor activity
Parent terms: is a prostaglandin receptor activity
